diisononyl phthalate
Homo sapiens, Harmonizome dataset CTD Gene-Chemical Interactions

The diisononyl ester of benzene-1,2-dicarboxylic acid. (Chemical Entities of Biological Interest Ontology, CHEBI_35459)

Link: http://ctdbase.org/detail.go?type=chem&acc=C012125
Set type: chemical
Association: gene-chemical associations by manual literature curation
Measurement: association by literature curation

Genes (20):
CCL11, AR, TSLP, NR1I2, CCL24, RXRA, CD80, PPARA, PPARG, IL4, CD86, CCL17, IFNG, CXCR4, RXRB, NR1I3, INSL3, HSD3B1, CCR7, CCL22
